Organism: Candidozyma auris
Source: Gene Ontology annotations
Aspect: cellular component
Evidence codes: IEA electronic annotation

Genes annotated directly (2):
- B9J08_000269: located in, IEA
- B9J08_002838: located in, IEA

Further genes annotated to more specific terms (1):
- GPA2 (guanine nucleotide-binding protein subunit alpha)

GO term: cytoplasmic side of plasma membrane
The leaflet of the plasma membrane that faces the cytoplasm, including any protein embedded in, attached to, or peripherally associated with it.
Identifier: GO:0009898
Synonyms: internal leaflet of plasma membrane; internal side of plasma membrane
Parent terms: is a cytoplasmic side of membrane; part of plasma membrane
Child terms with annotated genes: extrinsic component of cytoplasmic side of plasma membrane (1)
